microRNA set: cell differentiation
Species: Mus musculus
Database: miEAA, miRPathDB GO Biological process mature

microRNAs (2):
- mmu-miR-133b-3p
- mmu-miR-27a-5p
